17665260-Table2
Homo sapiens, Harmonizome dataset GeneSigDB Published Gene Signatures

Study: PMID:17665260
Link: http://genesigdb.org/genesigdb/signaturedetail.jsp?signatureId=17665260-Table2
Set type: PubMedID
Association: gene-PubMedID associations by PubMedID of publication reporting gene signature
Measurement: association by data aggregation

Genes (83):
- AP2B1 (adaptor related protein complex 2 subunit beta 1)
- ARHGEF7 (Rho guanine nucleotide exchange factor 7)
- BICD2 (BICD cargo adaptor 2)
- BMP4 (bone morphogenetic protein 4)
- BTAF1 (B-TFIID TATA-box binding protein associated factor 1)
- C7orf25 (chromosome 7 open reading frame 25)
- CDC20 (cell division cycle 20)
- CENPM (centromere protein M)
- CPS1 (carbamoyl-phosphate synthase 1)
- DCAF15 (DDB1 and CUL4 associated factor 15)
- DDX1 (DEAD-box helicase 1)
- ELAVL1 (ELAV like RNA binding protein 1)
- ENO1 (enolase 1)
- EPS15 (epidermal growth factor receptor pathway substrate 15)
- EZH1 (enhancer of zeste 1 polycomb repressive complex 2 subunit)
- FBRS (fibrosin)
- FGFR4 (fibroblast growth factor receptor 4)
- FHL1 (four and a half LIM domains 1)
- FLNA (filamin A)
- FOXO3 (forkhead box O3)
- FRMD4A (FERM domain containing 4A)
- GLDC (glycine decarboxylase)
- GOLGA8IP (golgin A8 family member I, pseudogene)
- GPR107 (G protein-coupled receptor 107)
- H2AX (H2A.X variant histone)
- HEMK1 (HemK methyltransferase 1, mitochondrial release factors N(5)-glutamine)
- HNRNPC (heterogeneous nuclear ribonucleoprotein C)
- HNRNPR (heterogeneous nuclear ribonucleoprotein R)
- HSD3BP2 (hydroxy-delta-5-steroid dehydrogenase, 3 beta, pseudogene 2)
- HTR2C (5-hydroxytryptamine receptor 2C)
- IGKV4-1 (immunoglobulin kappa variable 4-1)
- IGLC2 (immunoglobulin lambda constant 2)
- ILF3 (interleukin enhancer binding factor 3)
- IPCEF1 (interaction protein for cytohesin exchange factors 1)
- ITM2A (integral membrane protein 2A)
- KCNH2 (potassium voltage-gated channel subfamily H member 2)
- LEMD3 (LEM domain containing 3)
- LMNB2 (lamin B2)
- MAX (MYC associated transcriptional regulator X)
- MCF2L (MCF.2 cell line derived transforming sequence like)
- MIS18A (MIS18 kinetochore protein A)
- MLF2 (myeloid leukemia factor 2)
- MMP14 (matrix metallopeptidase 14)
- MSX2 (msh homeobox 2)
- NF1 (neurofibromin 1)
- NUP62 (nucleoporin 62)
- P2RY13 (purinergic receptor P2Y13)
- PCSK5 (proprotein convertase subtilisin/kexin type 5)
- PDCD4 (programmed cell death 4)
- PDXK (pyridoxal kinase)
- PHF7 (PHD finger protein 7)
- PLCE1 (phospholipase C epsilon 1)
- PYCARD (PYD and CARD domain containing)
- RAD23B (RAD23 nucleotide excision repair protein B)
- RAP1A (RAP1A, member of RAS oncogene family)
- RAPGEF2 (Rap guanine nucleotide exchange factor 2)
- RETREG2 (reticulophagy regulator family member 2)
- RPAP2 (RNA polymerase II associated protein 2)
- RPL10L (ribosomal protein L10 like)
- RPS4Y1 (ribosomal protein S4 Y-linked 1)
- SAE1 (SUMO1 activating enzyme subunit 1)
- SEC23IP (SEC23 interacting protein)
- SEMA3C (semaphorin 3C)
- SLC24A3 (solute carrier family 24 member 3)
- SNORA64 (small nucleolar RNA, H/ACA box 64)
- SNORA67 (small nucleolar RNA, H/ACA box 67)
- SOX4 (SRY-box transcription factor 4)
- SULT1A1 (sulfotransferase family 1A member 1)
- TAF6 (TATA-box binding protein associated factor 6)
- TBC1D13 (TBC1 domain family member 13)
- TBL2 (transducin beta like 2)
- TFR2 (transferrin receptor 2)
- TGOLN2 (trans-golgi network protein 2)
- TPM4 (tropomyosin 4)
- TRAF4 (TNF receptor associated factor 4)
- TRMT112 (tRNA methyltransferase activator subunit 11-2)
- TUBB (tubulin beta class I)
- TYMS (thymidylate synthetase)
- UBR2 (ubiquitin protein ligase E3 component n-recognin 2)
- USP14 (ubiquitin specific peptidase 14)
- VSIG10 (V-set and immunoglobulin domain containing 10)
- YIPF2 (Yip1 domain family member 2)
- ZNF276 (zinc finger protein 276)
